GO term: intramanchette transport
Species: Gallus gallus
Database: Gene Ontology annotations
Description: The movement of vesicles and protein complexes carried out by molecular motors, kinesins and dynein, along the microtubule tracks within the manchette and by myosin along actin filaments.
Identifier: GO:1990953
Parent terms: is a protein-containing complex localization; is a protein transport along microtubule; part of spermatid development
Aspect: biological process
Evidence codes: IEA electronic annotation

Genes annotated directly (1):
- SPAG17 (sperm associated antigen 17): involved in, IEA
